abnormal starburst amacrine cell morphology
Mus musculus, Mouse Genome Informatics, Mammalian Phenotype annotations of single-gene genotypes

any structural anomaly of the retinal amacrine cells with a characteristic starburst shape of the dendritic arbor and that secrete both the the inhibitory neurotransmitter gamma-aminobutyric acid and the excitatory neurotransmitter acetylcholine

Identifier: MP:0020376
Synonyms: abnormal SAC morphology
Parent terms: is a abnormal amacrine cell morphology

Genes whose perturbation gives this phenotype (1):
- Amigo2 (adhesion molecule with Ig like domain 2): Amigo2<em#Dke>/Amigo2<em#Dke> PMID:31693896
